Structure: MSa
Species: Caenorhabditis elegans
Database: Alliance of Genome Resources curated wild-type expression
Description: embryonic cell
Identifier: WBbt:0006086
Parent terms: is a embryonic cell

Genes expressed here (25):
- sdz-38 (C2H2-type domain-containing protein): (Nematoda Life Stage, in situ reporter) PMID:15581881
- hlh-27 (BHLH domain-containing protein): (Nematoda Life Stage, in situ reporter) PMID:15737937
- hlh-29 (BHLH domain-containing protein): (Nematoda Life Stage, in situ reporter) PMID:15737937; (Nematoda Life Stage, in situ reporter) PMID:15935776
- sdz-4 (F-box domain-containing protein): (Nematoda Life Stage, in situ reporter) PMID:15581881
- ceh-51 (Homeobox protein ceh-51): (Nematoda Life Stage, in situ reporter) PMID:19605496
- tbx-35 (T-box transcription factor tbx-35): (Nematoda Life Stage, in situ reporter) PMID:15737937; (Nematoda Life Stage, in situ reporter) PMID:15581881; 1 more
- hlh-25 (Helix-loop-helix protein 25): (Nematoda Life Stage, in situ reporter) PMID:15737937
- plp-1 (Transcriptional activator plp-1): (Nematoda Life Stage, immunohistochemistry) PMID:19084000
- hlh-28 (BHLH domain-containing protein): (Nematoda Life Stage, in situ reporter) PMID:15737937
- nit-1 (CN hydrolase domain-containing protein): (Nematoda Life Stage, in situ reporter) PMID:15581881
- sun-1 (Sun domain-containing protein 1): (Nematoda Life Stage, immunohistochemistry) PMID:15100407
- mrg-1 (Mortality factor related protein 1): (Nematoda Life Stage, immunohistochemistry) PMID:17215300
- sdz-33 (F-box associated domain-containing protein sdz-33): (Nematoda Life Stage, in situ reporter) PMID:15581881
- nhr-2 (Nuclear hormone receptor family member nhr-2): (Nematoda Life Stage, immunohistochemistry) PMID:9133437; (Nematoda Life Stage, in situ reporter) PMID:9133437
- sdz-36 (SKN-1 Dependent Zygotic transcript): (Nematoda Life Stage, in situ reporter) PMID:15581881
- sem-2 (Transcription factor sem-2): (Nematoda Life Stage, in situ reporter) PMID:15737937
- hlh-1 (Myoblast determination protein 1 homolog): (Nematoda Life Stage, immunohistochemistry) PMID:2175254
- mes-3 (Polycomb protein mes-3): (Nematoda Life Stage, immunohistochemistry) PMID:11729149
- scc-1 (Sister chromatid cohesion protein 1): (Nematoda Life Stage, immunohistochemistry) PMID:12808038
- sdz-1 (Skn-1 dependent zygotic transcript 1 protein): (Nematoda Life Stage, in situ reporter) PMID:15581881
- med-1 (GATA-type domain-containing protein): (Nematoda Life Stage, in situ reporter) PMID:11463373
- pal-1 (Homeobox protein pal-1): (Nematoda Life Stage, immunohistochemistry) PMID:8861906
- sdz-31 (SKN-1 Dependent Zygotic transcript): (Nematoda Life Stage, in situ reporter) PMID:15581881
- inx-3 (Innexin-3): (Nematoda Life Stage, immunohistochemistry) PMID:12679112
- ref-1 (Regulator of fusion ref-1): (Nematoda Life Stage, in situ reporter) PMID:15935776
